FOXO4 (forkhead box O4)
Homo sapiens, ChEA3, ARCHS4 co-expression library

Content: the 300 genes whose expression follows the factor's most closely across public RNA-seq samples

Co-expressed genes (300):
ISM2, DMTN, RBM38, WDTC1, R3HDM4, PHOSPHO1, DYSF, ABTB1, PBX2, YPEL3, EHBP1L1, MBNL3, RXRA, NADK, ZDHHC18, TNFRSF10C, GYPC, ZBTB7B, ARAP1, PPP1R9B, UBXN6, XPO6, CXCR1, CEACAM3, ARRB2,
ADGRE3, SLC25A39, GRK2, GLT1D1, NATD1, CXCR2, STAT5B, NFAM1, MNDA, FRAT2, SH3BP5L, SLC25A37, MYO1F, PRKACA, IQSEC1, VASP, RNF10, ZER1, WAS, PSG6, NCF2, SPI1, MED25, CBX7, FMNL1,
ATXN7L3, DNAJB2, KLF13, FRAT1, SLC45A4, STK40, EFHD2, FKBP8, FPR2, EPB41, PSG3, TLR8, FPR1, GMIP, VNN2, NBEAL2, HCK, LILRB3, LRP10, ADIPOR1, SUN2, MARCHF8, ITPK1, SMAP2, PAGE4,
MAP3K3, ADGRG3, YBX3, SLC43A2, RASSF2, ICAM3, GRK6, GNAI2, LGALS13, P2RY13, MXD1, SECTM1, FCGR3B, FLOT2, MINK1, TFE3, SLC6A6, PPP3R1, CCR3, ABCA7, SEC14L1, ATG16L2, DCAF12, PICALM, MMP25,
RARA, MARK2, CTDSP1, FAM157A, TLE5, SBNO2, STK11, SVEP1, FURIN, HCG27, CFP, STAT6, NCF1C, SIGLEC5, ARHGAP30, CSF3R, DGKZ, ARHGAP45, LRRC25, GPSM3, ADAM8, HDAC5, MKNK2, ZNF865, FGR,
KISS1, ADGRE5, AKNA, NCF1B, PROK2, CSNK1G2, FAM78A, ULK1, NCF1, PLEKHM2, PSG8, GH2, TRANK1, LIMK2, RAPGEF1, FAM53B, PPP1R12C, CYTH4, TXNIP, DOK3, MBOAT7, CIC, ELF4, SIRPB2, ABHD17A,
ALOX5, TECPR2, UPF1, TNK2, SH3BP1, SIGLEC6, LMTK1, HLA-B, HSD3B1, MCL1, STRADB, WBP2, HBA1, RASGRP4, DPEP2, DNM2, HBA2, TLN1, MLLT1, IGF2R, RGS14, JAML, SIRPA, ARHGAP27, ADAMTSL4,
OR2W3, ALAS2, FBRS, SSH2, FGD3, HRH2, MFN2, CGB8, STS, LSP1, PSG4, SP1, CGB3, PSG9, NCF4, CGB5, CORO1A, FBXO7, XAGE2, NIBAN1, MSRB1, CHST15, PINK1, PPP1R18, PREX1,
SLC12A9, HSD17B1, TFEB, TGFB1, CTDNEP1, GSK3A, MAN2A2, CSK, WIPF1, AP5B1, TYK2, PPP6R1, ISY1-RAB43, LFNG, LYN, PTK2B, ARHGEF1, SIRPB1, OGFR, CSH2, BAG6, PADI2, HLA-C, USP19, RASGRP2,
PSG1, SIPA1, PBXIP1, PLCB2, ADD1, SBF1, IL6R, PNPLA6, PRKCD, NCOA4, FFAR2, TRIM25, REXO1, EVI2B, MID1IP1, ANAPC2, HBB, CTSS, HLA-A, ZYX, TLR1, MTMR10, CDC34, RAB43, CCDC88B,
TREML2, LRRK2, TSC22D4, BCL2L1, SH3GLB2, RASSF3, IL17RA, NLRC4, ESRRA, TMCC2, TLR4, PIK3CD, PLBD1, PLEKHO2, UNC13D, PIM1, RPS6KA1, HLA-E, ITGB2, CAMTA2, ARHGEF2, PACSIN2, MARF1, LRCH4, LILRA1,
KHNYN, CHMP4B, CPPED1, TLR6, STK10, DCAF15, AQP9, DENND3, GAB2, HCLS1, NUCB1, MYO18A, RIN3, SHKBP1, OAZ1, PHC2, ANXA11, ZBTB47, MLLT6, MOB3A, PITPNM1, SLC44A2, PGAP6, DGCR2, BTBD2
